Organism: Homo sapiens
Source: CellMarker 2.0
Tissue: Kidney
Condition: normal

Marker genes (11):
- COL1A1 (collagen type I alpha 1 chain): experiment (PMID 33936064)
- COL3A1 (collagen type III alpha 1 chain): experiment (PMID 32754283)
- DCN (decorin): experiment (PMID 31110316, 33936064)
- DDR2 (discoidin domain receptor tyrosine kinase 2): review (PMID 30816343)
- LUM (lumican): experiment (PMID 33936064)
- MYL12B (myosin light chain 12B): experiment (PMID 33568476)
- PDGFRA (platelet derived growth factor receptor alpha): experiment (PMID 33568476)
- PDGFRB (platelet derived growth factor receptor beta): experiment (PMID 35213222)
- S100A4 (S100 calcium binding protein A4): reported as FSP1; experiment (PMID 31110316); review (PMID 30816343)
- SPP1 (secreted phosphoprotein 1): experiment (PMID 33568476)
- VIM (vimentin): experiment (PMID 31110316)

Cell type: Fibroblast, Kidney
Cell Ontology: CL:0000057
Papers: Biological heterogeneity and versatility of cancer-associated fibroblasts in the tumor microenvironment. Oncogene 2019 (PMID 30816343) | Tubular cell and keratinocyte single-cell transcriptomics applied to lupus nephritis reveal type I IFN and fibrosis relevant pathways. Nature immunology 2019 (PMID 31110316) | Single-cell analysis reveals immune landscape in kidneys of patients with chronic transplant rejection. Theranostics 2020 (PMID 32754283) | Molecular characterization of the human kidney interstitium in health and disease. Science advances 2021 (PMID 33568476) | A Partial Picture of the Single-Cell Transcriptomics of Human IgA Nephropathy. Frontiers in immunology 2021 (PMID 33936064) | Identification of kidney injury released circulating osteopontin as causal agent of respiratory failure. Science advances 2022 (PMID 35213222)
